Organism: Gallus gallus
Source: Gene Ontology annotations
Aspect: biological process
Evidence codes: IEA electronic annotation

Genes annotated directly (1):
- FBXL20 (F-box and leucine rich repeat protein 20): involved in, IEA

GO term: regulation of protein catabolic process at presynapse, modulating synaptic transmission
Any process that modulates synaptic transmission by regulating a catabolic process occurring at a presynapse.
Identifier: GO:0099575
Parent terms: is a regulation of protein catabolic process; is a presynaptic modulation of chemical synaptic transmission
